negative regulation of platelet-derived growth factor receptor-beta signaling pathway (GO:2000587)
Mus musculus, miEAA, GO Annotations indirect mature

microRNAs (14):
- mmu-miR-10a-5p
- mmu-miR-10b-5p
- mmu-miR-1195
- mmu-miR-1a-3p
- mmu-miR-290a-5p
- mmu-miR-292a-5p
- mmu-miR-3082-5p
- mmu-miR-3089-5p
- mmu-miR-339-5p
- mmu-miR-467f
- mmu-miR-665-3p
- mmu-miR-669m-3p
- mmu-miR-706
- mmu-miR-804
